# peroxisomal membrane

Organism: Dictyostelium discoideum
Source: Gene Ontology annotations
Aspect: cellular component
Evidence codes: IBA biological aspect of ancestor; IDA direct assay; IEA electronic annotation; IGC genomic context; ISS sequence or structural similarity

The lipid bilayer surrounding a peroxisome.

Genes annotated directly (12):
- pex3 (peroxin 3): is active in, IBA | located in, IEA
- abcD3 (ABC transporter D family protein): is active in, IBA; IGC PMID:12456012
- DDB_G0276913 (hypothetical protein): is active in, IBA | located in, IEA
- pex1 (peroxin 1): is active in, IBA | located in, ISS; IEA
- pex2 (RING zinc finger-containing protein): located in, IEA; ISS
- pex6 (AAA ATPase domain-containing protein): is active in, IBA | located in, ISS; IEA
- pex13 (SH3 domain-containing protein): is active in, IBA | located in, ISS; IEA
- abcD2 (ABC transporter D family protein): is active in, IBA | located in, IGC PMID:12456012
- pex19 (peroxin 19): is active in, IBA | located in, ISS
- abcD1 (ABC transporter D family protein): is active in, IBA; IGC PMID:12456012
- mcfQ (mitochondrial substrate carrier family protein): is active in, IBA | located in, IEA
- fcsB (fatty acyl-CoA synthetase): is active in, IDA PMID:22647904

Genes annotated directly: is active in, IBA (11):
- DDB_G0290631 (pmp22 family protein)
- pex5 (peroxin 5)
- DDB_G0273381 (hypothetical protein)
- DDB_G0289081 (hypothetical protein)
- pex16 (peroxin 16)
- DDB_G0280367 (hypothetical protein)
- hmgB (hmg CoA reductase B)
- DDB_G0273643 (hypothetical protein)
- DDB_G0290223 (pmp22 family protein)
- hmgA (hmg CoA reductase A)
- DDB_G0268564 (transmembrane protein)

Genes annotated directly: located in, IEA (5):
- DDB_G0282765 (short-chain dehydrogenase/reductase family protein)
- DDB_G0289061 (short-chain dehydrogenase/reductase family protein)
- DDB_G0289057 (hypothetical protein)
- pex4 (peroxin 4)
- DDB_G0274201 (short-chain dehydrogenase/reductase family protein)

Genes annotated directly: is active in, IBA | located in, IEA; ISS (4):
pex14, pex12, pex11, pex10

Identifier: GO:0005778
Synonyms: peroxisome membrane
Parent terms: is a microbody membrane; part of peroxisome
